Organism: Xenopus tropicalis
Source: Alliance of Genome Resources disease annotations
Evidence codes: IEA electronic annotation

Associated genes (1):
- zmpste24 (zinc metallopeptidase STE24): implicated via orthology, IEA based on ZMPSTE24 (Hsa)

Disease: mandibuloacral dysplasia type B lipodystrophy
A mandibuloacral dysplasia that has material basis in compound heterozygous mutation in the ZMPSTE24 gene on chromosome 1p34 and that is characterized by postnatal growth retardation, craniofacial anomalies such as mandibular hypoplasia, skeletal anomalies such as progressive osteolysis of the terminal phalanges and clavicles, and skin changes such as mottled hyperpigmentation and atrophy. The lipodystrophy is characterized by generalized loss of subcutaneous fat involving the face, trunk, and extremities.
Identifier: DOID:0081129
Synonyms: lipodystrophy type B associated with mandibuloacral dysplasia; MADB; Mandibuloacral Dysplasia with Type B Lipodystrophy
Parent terms: is a autosomal recessive disease; is a mandibuloacral dysplasia; is a lipodystrophy; is a Craniofacial Abnormalities
